Signature: Leukemia_Sanchez-Guijo08_15genes
Species: Homo sapiens
Database: GeneSigDB
Description: SuppTable2m Genes related to the ubiquitination process
Tissue: Leukemia
Study organism: Human
Platform: affy_U133A
Source paper: PMID 18722011, SuppTable2m1

Genes (15):
SUMO1 UBE2L3 ATG12 UBE2W HECW1 UBA2 DET1 MEX3C RNF7 UBE2D4 OTUB1 FBXW7 DDB1 ARIH1 UCHL1
